# GOBP_BLOOD_VESSEL_REMODELING

Organism: Homo sapiens
Source: MSigDB 2026.2.Hs, GO biological process

blood vessel remodeling

Members (31):
- ACE (angiotensin I converting enzyme)
- ACVR2B (activin A receptor type 2B)
- ACVRL1 (activin A receptor like type 1)
- AGT (angiotensinogen)
- AGTR2 (angiotensin II receptor type 2)
- ATP7A (ATPase copper transporting alpha)
- BCR (BCR activator of RhoGEF and GTPase)
- BGN (biglycan)
- BMPR2 (bone morphogenetic protein receptor type 2)
- CCR2 (C-C motif chemokine receptor 2)
- CEACAM1 (CEA cell adhesion molecule 1)
- CST3 (cystatin C)
- DLL4 (delta like canonical Notch ligand 4)
- EDNRA (endothelin receptor type A)
- EPAS1 (endothelial PAS domain protein 1)
- FLT4 (fms related receptor tyrosine kinase 4)
- HRG (histidine rich glycoprotein)
- MEF2C (myocyte enhancer factor 2C)
- MIR143 (microRNA 143)
- MIR17 (microRNA 17)
- MIR20A (microRNA 20a)
- MIR27B (microRNA 27b)
- MIR29B1 (microRNA 29b-1)
- NOL3 (nucleolar protein 3)
- NOS3 (nitric oxide synthase 3)
- NPPC (natriuretic peptide C)
- NPR2 (natriuretic peptide receptor 2)
- RBPJ (recombination signal binding protein for immunoglobulin kappa J region)
- RSPO3 (R-spondin 3)
- TGFB1 (transforming growth factor beta 1)
- TMBIM1 (transmembrane BAX inhibitor motif containing 1)

Exact source: GO:0001974
